alitretinoin
Mus musculus, DrugCentral

Targets (6):
- Rxrg (retinoid X receptor gamma): pKd 8.4; transcription factor
- Rarb (retinoic acid receptor, beta): pKd 8.15; transcription factor
- Rxrb (retinoid X receptor beta): pKd 7.92; transcription factor
- Rxra (retinoid X receptor alpha): pKd 7.49; transcription factor
- Rarg (retinoic acid receptor, gamma): pKd 7.77; transcription factor
- Rara (retinoic acid receptor, alpha): pKd 8.15; transcription factor
